# diacylglycerol diphosphate phosphatase activity

Organism: Danio rerio
Source: Gene Ontology annotations
Aspect: molecular function
Evidence codes: IEA electronic annotation

Catalysis of the reaction: a 1,2-diacyl-sn-glycerol 3-diphosphate + H2O = a 1,2-diacyl-sn-glycerol 3-phosphate + phosphate.

Genes annotated directly (1):
- plpp1a (phospholipid phosphatase 1a): enables, IEA

Identifier: GO:0000810
Synonyms: DGPP phosphatase activity; DGPP phosphohydrolase activity; diacylglycerol pyrophosphate phosphatase activity
Parent terms: is a pyrophosphatase activity
